GO Biological Process Annotations 2023
Organism: Homo sapiens
Source: Harmonizome
curated annotations of genes with biological processes

metanephric distal tubule morphogenesis: PKD1
  The process in which the anatomical structures of a metanephric distal tubule are generated and organized. The metanephric distal tubule is a metanephric nephron tubule that begins at the macula densa and extends to the metanephric connecting tubule. (Gene Ontology, GO_0072287)
negative regulation of negative chemotaxis: ROBO1, ROBO2
  Any process that stops, prevents, or reduces the frequency, rate or extent of the directed movement of a motile cell or organism towards a lower concentration in a concentration gradient of a specific chemical. (Gene Ontology, GO_0050925)
carnitine shuttle: CPT1A, CPT1B, CPT2, SLC25A20
  The transfer of acyl groups to and from acyl-CoA molecules to form O-acylcarnitine, which can exchange across the mitochondrial inner membrane with unacylated carnitine. (Gene Ontology, GO_0006853)
negative regulation of platelet-derived growth factor receptor-alpha signaling pathway: ADIPOQ, PHF14
  Any process that stops, prevents or reduces the frequency, rate or extent of platelet-derived growth factor receptor-alpha signaling pathway. (Gene Ontology, GO_2000584)
negative regulation of double-stranded telomeric DNA binding: ERCC4
malate transport: SLC25A10, SLC25A11
malate transmembrane transport: SLC25A10, SLC25A11
regulation of branch elongation involved in ureteric bud branching: SIX1, SIX4
  Any process that modulates the frequency, rate or extent of branch elongation involved in ureteric bud branching, the growth of a branch of the ureteric bud along its axis. (Gene Ontology, GO_0072095)
positive regulation of centriole elongation: CPAP, CEP120, CEP295, PPP1R35, VPS4B
  Any process that activates or increases the frequency, rate or extent of centriole elongation. (Gene Ontology, GO_1903724)
regulation of basement membrane organization: LAMA1, LAMA2, LAMB1, LAMB2, LAMC1, NID1
semi-lunar valve development: BMP2, BMPR2, RBPJ, TNFRSF1A, TNFRSF1B
mitochondrial tRNA methylation: HSD17B10, TRMT10C, TRMT5, TRMT61B
  The posttranscriptional addition of methyl groups to specific residues in a mitochondrial tRNA molecule. (Gene Ontology, GO_0070901)
pyrimidine nucleotide transport: SLC25A33, SLC25A36
  The directed movement of a pyrimidine nucleotide, any compound consisting of a pyrimidine nucleoside esterified with (ortho)phosphate, into, out of or within a cell. (Gene Ontology, GO_0006864)
negative regulation of erythrocyte differentiation: HOXA5, HSPA9, LDB1, MAFB, ZFP36, ZFP36L1
  Any process that stops, prevents, or reduces the frequency, rate or extent of erythrocyte differentiation. (Gene Ontology, GO_0045647)
positive regulation of tumor necrosis factor (ligand) superfamily member 11 production: ADAM8, IFNG
  Any process that activates or increases the frequency, rate or extent of tumor necrosis factor (ligand) superfamily member 11 production. (Gene Ontology, GO_2000309)
death-inducing signaling complex assembly: FADD
  A process of protein complex assembly in which the arrangement and bonding together of the set of components that form the protein complex is mediated by a death domain (DD) interaction, as part of the extrinsic apoptotic signaling pathway. (Gene Ontology, GO_0071550)
negative regulation of connective tissue replacement involved in inflammatory response wound healing: PPARG
ERBB2-ERBB4 signaling pathway: EREG, NRG1
negative regulation of inositol phosphate biosynthetic process: PLEK
  Any process that decreases the rate, frequency or extent of inositol phosphate biosynthesis. Inositol phosphate biosynthetic processes are the chemical reactions and pathways resulting in the formation of an inositol phosphate, 1,2,3,4,5,6-cyclohexanehexol, with one or more phosphate groups attached. (Gene Ontology, GO_0010920)
mesenchymal cell proliferation involved in lung development: FGFR2, PHF14
  The multiplication or reproduction of cells, resulting in the expansion of a mesenchymal cell population that contributes to the progression of the lung over time. A mesenchymal cell is a cell that normally gives rise to other cells that are organized as three-dimensional masses, rather than sheets. (Gene Ontology, GO_0060916)
positive regulation of core promoter binding: FOXC1, GTF2B, IFNG, PAX6
negative regulation of branch elongation involved in ureteric bud branching by BMP signaling pathway: BMP4
  A series of molecular signals generated as a consequence of any member of the BMP (bone morphogenetic protein) family binding to a cell surface receptor resulting in the reduction of the frequency, rate or extent of branch elongation involved in ureteric bud branching, the growth of a branch of the ureteric bud along its axis. (Gene Ontology, GO_0072097)
positive regulation of serine-type endopeptidase activity: CR1, SEMG1, SEMG2
  Any process that activates or increases the frequency, rate or extent of serine-type endopeptidase activity. (Gene Ontology, GO_1900005)
regulation of chaperone-mediated protein folding: DNAJB2, PDCD5, PDCL3
  Any process that modulates the frequency, rate or extent of chaperone-mediated protein folding. (Gene Ontology, GO_1903644)
positive regulation of CD8-positive, alpha-beta T cell extravasation: CCR2, FADD
  Any process that activates or increases the frequency, rate or extent of CD8-positive, alpha-beta T cell extravasation. (Gene Ontology, GO_2000451)
ciliary basal body-plasma membrane docking: RAB3IP
nitrate transmembrane transport: SLC5A8
  The directed movement of nitrate into, out of or within a cell, or between cells, by means of some agent such as a transporter or pore. (Gene Ontology, GO_0015706)
negative regulation of transcription involved in G1/S transition of mitotic cell cycle: E2F1, E2F7, RB1
  Any process that stop, prevents or decreases transcription as part of the G1/S transition of the mitotic cell cycle. (Gene Ontology, GO_0071930)
positive regulation of iron-sulfur cluster assembly: ABCB7
cellular organofluorine metabolic process: POR
  The chemical reactions and pathways involving organofluorine compounds, as carried out by individual cells. (Gene Ontology, GO_0090346)
